GO Molecular Function Annotations 2025
Organism: Homo sapiens
Source: Harmonizome
curated annotations of genes with molecular functions

## acrosin binding
Interacting selectively and non-covalently with acrosin, a protein that is found in the acrosomes of sperm and possesses protease and carbohydrate binding activities. (Gene Ontology, GO_0032190)
Genes: SERPINA5, ZP2, ZP3, ZP4

## NAD-dependent protein lysine delactylase activity
Genes: SIRT1, SIRT3

## 3-mercaptopyruvate sulfurtransferase activity
Catalysis of the reaction: 3-mercaptopyruvate + cyanide = pyruvate + thiocyanate. (Gene Ontology, GO_0016784)
Genes: MPST, TSTD1

## SUMO-specific endopeptidase activity
Genes: SENP1, SENP2, SENP5, SENP6, SENP7

## retinoic acid-responsive element binding
Interacting selectively and non-covalently with a retinoic acid-responsive element, a variable direct repeat of the sequence PuGGTCA spaced by five nucleotides (DR5) found in the promoters of retinoic acid-responsive genes, to which retinoic acid receptors bind. (Gene Ontology, GO_0044323)
Genes: RARA, RXRA, RXRB, RXRG

## carotenoid dioxygenase activity
Genes: BCO1, BCO2

## N-acetylglucosamine-6-sulfatase activity
Catalysis of the hydrolysis of the 6-sulfate group of the N-acetyl-D-glucosamine 6-sulfate units of heparan sulfate and keratan sulfate. (Gene Ontology, GO_0008449)
Genes: GNS, SULF1, SULF2

## ethanolaminephosphotransferase activity
Catalysis of the reaction: CDP-ethanolamine + 1,2-diacylglycerol = CMP + a phosphatidylethanolamine. (Gene Ontology, GO_0004307)
Genes: CEPT1, PIGF, SELENOI

## keratan sulfotransferase activity
Catalysis of the reaction: 3'-phosphoadenosine 5'-phosphosulfate + keratan = adenosine 3',5'-bisphosphate + keratan 6'-sulfate. (Gene Ontology, GO_0045130)
Genes: CHST1, CHST6

## N-acetylglucosamine kinase activity
Catalysis of the reaction: N-acetyl-D-glucosamine + ATP = N-acetyl-D-glucosamine 6-phosphate + ADP + 2 H(+). (Gene Ontology, GO_0045127)
Genes: NAGK

## pyrimidine-nucleoside phosphorylase activity
Catalysis of the reaction: pyrimidine nucleoside + phosphate = pyrimidine + alpha-D-ribose 1-phosphate. (Gene Ontology, GO_0016154)
Genes: SCO2, UPP1, UPP2

## 25-hydroxycholecalciferol-24-hydroxylase activity
Catalysis of the hydroxylation of C-24 of 25-hydroxycholecalciferol (25-hydroxyvitamin D3) to form 24(R),25-dihydroxycholecalciferol. (Gene Ontology, GO_0008403)
Genes: CYP24A1

## leukotriene-C4 synthase activity
Catalysis of the reaction: leukotriene C(4) = glutathione + leukotriene A(4). (Gene Ontology, GO_0004464)
Genes: ALOX5AP, GSTM4, LTC4S, MGST2, MGST3

## GDP-4-dehydro-D-rhamnose reductase activity
Catalysis of the reaction: GDP-6-deoxy-D-mannose + NAD(P)+ = GDP-4-dehydro-6-deoxy-D-mannose + NAD(P)H + H+. In the reverse reaction, a mixture of GDP-D-rhamnose and its C-4 epimer is formed. (Gene Ontology, GO_0042356)
Genes: GFUS

## interleukin-8 receptor binding
Interacting selectively and non-covalently with the interleukin-8 receptor. (Gene Ontology, GO_0005153)
Genes: CX3CL1, CXCL8, YARS1

## glycine-gated chloride ion channel activity
Genes: GLRA2, GLRA3

## hemoglobin alpha binding
Interacting selectively and non-covalently with a hemoglobin alpha chain. (Gene Ontology, GO_0031721)
Genes: HBB, HBD, HBE1, HBG1, HBG2

## glucosamine 6-phosphate N-acetyltransferase activity
Catalysis of the reaction: D-glucosamine 6-phosphate + acetyl-CoA = N-acetyl-D-glucosamine 6-phosphate + CoA + H(+). (Gene Ontology, GO_0004343)
Genes: GNPNAT1

## arginine decarboxylase activity
Genes: AZIN2

## interleukin-6 binding
Interacting selectively and non-covalently with interleukin-6. (Gene Ontology, GO_0019981)
Genes: IL6R, IL6ST

## CCR5 chemokine receptor binding
Interacting selectively and non-covalently with a CCR5 chemokine receptor. (Gene Ontology, GO_0031730)
Genes: CCL3, CCL4, CCL5, CNIH4, NES

## deoxyguanosine kinase activity
Catalysis of the reaction: 2'-deoxyguanosine + ATP = ADP + dGMP + 2 H(+). (Gene Ontology, GO_0004138)
Genes: DCK, DGUOK

## ErbB-3 class receptor binding
Interacting selectively and non-covalently with the protein-tyrosine kinase receptor ErbB-3/HER3. (Gene Ontology, GO_0043125)
Genes: CDK5, ERBB2, ERBB3, NRG1, PIK3R1

## aromatic-L-amino-acid decarboxylase activity
Catalysis of the reaction: L-amino acid + H+ = R-H + CO2. (Gene Ontology, GO_0004058)
Genes: DDC

## G protein-coupled nucleotide receptor binding
Genes: LLGL1

## adipokinetic hormone binding
Genes: CMKLR1, CMKLR2

## glycosphingolipid binding
Interacting selectively and non-covalently with glycosphingolipid, a compound with residues of sphingoid and at least one monosaccharide. (Gene Ontology, GO_0043208)
Genes: CLIP3, SELENOP, SELL

## prolactin receptor activity
Combining with prolactin and transmitting the signal from one side of the membrane to the other to initiate a change in cell activity. (Gene Ontology, GO_0004925)
Genes: IL23R, PRLR

## CCR4 chemokine receptor binding
Interacting selectively and non-covalently with a CCR4 chemokine receptor. (Gene Ontology, GO_0031729)
Genes: CCL5

## NAD+-protein-arginine ADP-ribosyltransferase activity
Genes: ARF4, SIRT6, TSPAN32

